Gene list: CAL62
Species: Homo sapiens
Database: Harmonizome dataset CCLE Cell Line Gene CNV Profiles
Set type: cell line
Association: gene-cell line associations by copy number variation of gene across cell lines
Measurement: copy number variation by microarray

High copy number (450):
CIMIP6, HEXB, ZNF658, LYNX1, LY6D, MCC, TJP2, PROM1, ITGA5, LRRCC1, SETMAR, MIR4790, ARL8B, EDEM1, SUMF1, EGOT, BHLHE40-AS1, BHLHE40, ITPR1, UBE2Q2P16, LRRN1, SLC25A21, OR4F17, BCAS1, H2BW2,
AGBL1-AS1, EFL1P1, LINC00606, MIR885, SEC13, GHRLOS, GHRL, LINC00852, IRAK2, HRH1, TRNT1, CRBN, IL5RA, NOTCH1, CNTN4-AS2, SLC6A11, LINC00052, OR5H6, MIR9-3HG, RHCG, LINC00928, MIR9-3, NF1P2, OR5H1, OR5AC2,
OR5H14, OR5H15, GABRR3, SLC6A1-AS1, ARL6, TATDN2, BRK1, LHFPL4, VGLL4, HDDC3, FES, MAN2A2, FURIN, RCCD1, UNC45A, PRC1-AS1, PRC1, SV2B, PEX11A, PLIN1, WDR93, MESP1, MESP2, MIR5094, ARPIN,
ANPEP, VPS33B, AP3S2, ARPIN-AP3S2, TICRR, SERHL2, BLM, OR5K1, GPR15, CLDND1, OR5K2, CPOX, ST3GAL6-AS1, CNTN4, RAD18, OR5K4, FANCD2OS, LOC401052, CIDECP1, FANCD2, EMC3, OR5K3, RIOX2, CRYBG3, RLBP1,
ABHD2, FANCI, POLG, OR5H2, MRPS11, MRPL46, H2BW1, SLC6A1, BRPF1, CAMK1, OGG1, TADA3, ARPC4, ATP2B2, DET1, AEN, MIR1179, MIR3529, MIR7-2, ISG20, MTMR14, TAMM41, THUMPD3-AS1, THUMPD3, SETD5,
SRGAP3, MFGE8, ACAN, HAPLN3, COX8A, PRRT3, PRRT3-AS1, CRELD1, LINC00312, SSUH2, CAV3, OXTR, KIF7, ATG7, ST3GAL6, JAGN1, CIDEC, IL17RE, ARPC4-TTLL3, RPUSD3, TTLL3, IL17RC, NTRK3-AS1, TMEM44-AS1, TMEM44,
CPNE9, AIG1, CRTC3, TIMP4, MKRN2OS, SYN2, TSEN2, MKRN2, PPARG, NMB, WDR73, LINC00933, SCAND2P, ZSCAN2, VHL, GBE1, LINC01002, TMEM40, ROBO1, IDH2, NGRN, NTRK3, DCBLD2, PDE8A, ALPK3,
SNORA7A, RPL32, CAND2, IQSEC1, GABARAPL3, SLC28A1, SLCO3A1, GDPGP1, CIB1, SEMA4B, TTLL13, LTBP2, ZNF710, UBE2Q2P1, SEC11A, AGBL1, ZNF592, GRM7, KLHL25, MIR1276, ZNF774, PCNP, TRMT10C, RRP7A, USP20,
FAM174B, OTUB1, LETR1, LINC00924, LINC00882, ZBTB11-AS1, ZBTB11, RPL24, C15orf32, ST8SIA2, LINC00930, RGMA, CCDC54, LNP1, IQGAP1, ROBO2, PDCL3P4, CEP97, NXPE3, CDC50CP, COL8A1, LINC00923, LINC00879, LOC100507217, MIR3175,
HTR1F, TOMM70, LMCD1, NFKBIZ, LOC152225, TMSB15B, MIR5688, ARB2BP, IMPG2, SENP7, LMCD1-AS1, ASB9P1, CHL1, HCG4B, ZNF654, C3orf38, NIT2, ZPLD1, TMEM45A, ALCAM, MIR3921, MIR4796, GUSBP5, TBC1D23, ARRDC4,
ADAMTSL3, GTPBP8, CHD2, ABI3BP, SMARCA5, DUBR, CBLB, EPHA6, CHMP2B, POU1F1, MIR4795, CGGBP1, SIDT1, MIR4446, SPICE1, CFAP44-AS1, CFAP44, RMP64, CIP2A, SELENOS, LOC100507472, SNRPA1, MIR1469, NR2F2, NECTIN3,
NECTIN3-AS1, FREM3, CMSS1, FILIP1L, RETNLB, TRAT1, PLCXD2, ZBED2, HHLA2, MYH15, DRD3, ZNF80, QTRT2, LINC00635, CD96, MIR4714, SPATA8, C3orf52, MIR567, GCSAM, IFT57, NAA50, USF3, MCTP2, LINC01205,
DPPA4, TAGLN3, CD200R1L, TMPRSS7, ABHD10, CD200R1, FAM169BP, ALDH1A3, SLC9C1, PHLDB2, LRRK1, ATP6V1A, SLC35A5, GUCA1C, SYNM, CADM2-AS2, LMBRD1, LRRC28, TTC23, DZIP3, MIR568, LINC00636, COL9A1, TIGIT, TM2D3,
LYSMD4, ZDHHC23, BTLA, CCDC191, NSUN3, CD200, CD47, BOC, LINC00488, C3orf85, DPPA2, CCDC80, DHFR2, DNM1P46, LINS1, ASB7, CHSY1, ZBTB20-AS1, PGPEP1L, BBX, MEF2A, ATG3, OR4F15, COL19A1, ERG28,
OR4F6, IGF1R, GRAMD1C, TARS3, STX19, KCNQ5-AS1, ARL13B, TGFB3, GPATCH2L, IFT43, PCSK6, BATF, MORC4, ESRRB, ANGEL1, VASH1, LRRC74A, FAM135A, RIMS1, SDHAF4, FLVCR2, SPATA41, TTLL5, OGFRL1, FAM106C,
JDP2, VGLL3, ADAMTS17, AKAP13, KHDC1L, SMAP1, USP32P1, TUSC7, MIR198, EEF1A1, SLC17A5, CERS3, CD109, DDX43, OOEP, KHDC3L, MIR4282, FSTL1, MIR30C2, CCDC144A, FOS, LOC642423, LINC01220, ZBTB20, OR4F13P,
LRRC58, MIR30A, CGAS, DPPA5, KHDC1, NR1I2, GSK3B, HACD2, SLC25A51P1, LINC00472, GPR156, MYLK-AS1, B4GALT4, UPK1B, ADCY5, B3GAT2, IGSF11-AS1, CD86, MTO1, CFAP91, NDUFB4, COX17, POPDC2, ARHGAP31, PLA1A,
ADPRH, RABL3, HGD, CD80, POGLUT1, TIMMDC1, TMEM39A, GTF2E1, MORC1, MYLK, CCDC14, GAB1, ROPN1, TEX55, KCNQ5, ILDR1, POLQ, DTX3L, MIX23, CASR, CSTA, FAM162A, WDR5B, DEFB132, HCLS1

Low copy number (155):
COL11A1, RNU6-64P, TESC, KLF7, DIO2, CSN3, MIR5007, SEL1L, OTUD6A, ADGRL2, RNU6-71P, SNORA79, KCNC2, NTN1, GTF2A1, PTPN21, ZC3H14, SPATA7, STON2, ERI3, LSM8, ZNF815P, GOLGA5, COX8C, MOAP1,
LYSET, GON7, UBR7, CHGA, ITPK1-AS1, BTBD7, TDP1, CALM1, FLRT2, GPR68, LINC01148, TTC8, TC2N, CATSPERB, TSHR, PPP4R3A, DIO2-AS1, NDUFB1, CPSF2, ATXN3, PSMC1, GSKIP, ATG2B, PAPOLA, AK7,
SYNE3, SCARNA13, SNHG10, GLRX5, TCL1B, PPP4R4, TCL6, SERPINA10, TCL1A, IFI27L2, IFI27, IFI27L1, SERPINA13P, SERPINA5, SERPINA12, SERPINA4, SERPINA11, SERPINA9, SERPINA1, MIR3173, DICER1, CCDC197, FAM181A, FAM181A-AS1, OTUB2,
DDX24, SNORA11B, DGLUCY, POTEH, HISLA, SLC25A47, SLC25A29, MIR345, EML1, BEGAIN, SERPINA3, LGMN, TRIP11, LINC01550, NRDE2, FOXN3-AS2, SERPINA6, ZNF429, GPR65, WARS1, HHIPL1, DEGS2, EVL, YY1, LINC00523,
SNORD127, LINC02914, SETD3, SLC24A4, LINC00642, FNBP1, GSC, EML5, WDR25, RPS6KA5, VRK1, FOXN3-AS1, PRIMA1, KCNK13, C14orf132, DICER1-AS1, UNC79, CYP46A1, FKBP3, PRPF39, CCDC85C, CCNK, FANCM, CEP128, MIS18BP1,
EFCAB11, FBLN5, KCNK10, TOGARAM1, KLK2, ITPK1, LOC100129345, BDKRB2, TUNAR, ASB2, WNK1, BDKRB1, GALC, CLMN, SEC22A, KLK15, CCDC88C, GOLGA8T, NBPF1, KCNK2, MACROD2, LOC649352, TNFRSF19, PRPS2, GRHL2,
SLC25A24, RBFOX3, MCTP1, DEFB109A, GRM5
